Organism: Drosophila melanogaster
Source: Gene Ontology annotations
Aspect: cellular component
Evidence codes: ISS sequence or structural similarity

Genes annotated directly (2):
- Nipped-B (Nipped-B): part of, ISS
- Mau2 (Mau2 sister chromatid cohesion factor): part of, ISS

GO term: SMC loading complex
A protein complex required for the loading of a structural maintenance of chromosome (SMC) complex, such as cohesin, condensin or SMC5/SMC6, onto DNA. Appears to be eukaryotically conserved.
Identifier: GO:0032116
Parent terms: is a nuclear protein-containing complex
Child terms with annotated genes: Scc2-Scc4 cohesin loading complex (2)
